Organism: Homo sapiens
Source: Alliance of Genome Resources disease annotations
Evidence codes: IAGP association of genotype and phenotype

Associated genes (1):
- KDF1 (keratinocyte differentiation factor 1): implicated, IAGP

Disease: ectodermal dysplasia 12
A hypohidrotic ectodermal dysplasia that has material basis in heterozygous mutation in the KDF1 gene on chromosome 1p36.11.
Identifier: DOID:0111652
Synonyms: ECTD12; ectodermal dysplasia 12, hypohidrotic/hair/tooth/nail type; KDF1-RELATED CONDITION
Parent terms: is a autosomal dominant disease; is a hypohidrotic ectodermal dysplasia
